# upper jaw molar mesenchyme

Organism: Mus musculus
Source: Alliance of Genome Resources curated wild-type expression
Aspect: anatomical structure

Genes expressed here (30):
- Alcam (activated leukocyte cell adhesion molecule): (TS21, RNA in situ) PMID:12799069
- Aldh1a2 (aldehyde dehydrogenase family 1, subfamily A2): (TS24, RNA in situ) PMID:11744377
- Aldh1a3 (aldehyde dehydrogenase family 1, subfamily A3): (TS24, RNA in situ) PMID:11744377
- Barx1 (BarH-like homeobox 1): (TS26, RNA in situ) PMID:18082678
- Bmp4 (bone morphogenetic protein 4): (TS23, RNA in situ) PMID:23720046; (TS21, RNA in situ) PMID:15136142; 4 more
- Bmpr1a (bone morphogenetic protein receptor, type 1A): (TS22, RNA in situ) PMID:21034733
- Bmpr1b (bone morphogenetic protein receptor, type 1B): (TS21, RNA in situ) PMID:21034733
- Dkk1 (dickkopf WNT signaling pathway inhibitor 1): (TS23, RNA in situ) PMID:38274045; (TS21, RNA in situ) PMID:38274045
- Dkk2 (dickkopf WNT signaling pathway inhibitor 2): (TS21, RNA in situ) PMID:35114852; (TS22, RNA in situ) PMID:35114852
- Dlx1 (distal-less homeobox 1): (TS21, RNA in situ) PMID:9753686
- Dlx2 (distal-less homeobox 2): (TS21, RNA in situ) PMID:9753686
- Dlx5 (distal-less homeobox 5): (TS21, RNA in situ) PMID:14654219; (TS24, RNA in situ) PMID:14654219; 1 more
- Egr1 (early growth response 1): (TS22, RNA in situ) PMID:2351070
- Gli1 (GLI-Kruppel family member GLI1): (TS23, RNA in situ) PMID:34353359
- Grem1 (gremlin 1, DAN family BMP antagonist): (TS21, RNA in situ) PMID:22302143
- Hhip (Hedgehog-interacting protein): (TS23, RNA in situ) PMID:34353359
- Itgb5 (integrin beta 5): (TS21, RNA in situ) PMID:7848840; (TS22, RNA in situ) PMID:7848840
- Lef1 (lymphoid enhancer binding factor 1): (TS22, RT-PCR) PMID:8898217; (TS21, RNA in situ) PMID:15136142; 1 more
- Lrrn3 (leucine rich repeat protein 3, neuronal): (TS21, RNA in situ) PMID:14643680
- Msx1 (msh homeobox 1): (TS24, RNA in situ) PMID:14654219; (TS23, RNA in situ) PMID:12397375; 5 more
- Msx2 (msh homeobox 2): (TS21, RNA in situ) PMID:7577436
- Pax9 (paired box 9): (TS21, RNA in situ) PMID:15136142; (TS22, RNA in situ) PMID:15136142
- Prrx2 (paired related homeobox 2): (TS22, RNA in situ) PMID:9403116; (TS21, RNA in situ) PMID:9403116
- Runx2 (runt related transcription factor 2): (TS22, RNA in situ) PMID:14654219; (TS24, RNA in situ) PMID:14654219
- Runx3 (runt related transcription factor 3): (TS21, RNA in situ) PMID:15136142; (TS22, RNA in situ) PMID:15136142
- Snai1 (snail family zinc finger 1): (TS21, RNA in situ) PMID:1295727
- Sost (sclerostin): (TS23, RNA in situ) PMID:38274045; (TS21, RNA in situ) PMID:38274045; 1 more
- Tbx2 (T-box 2): (TS22, immunohistochemistry) PMID:23720046; (TS21, immunohistochemistry) PMID:23720046; 1 more
- Tfap2b (transcription factor AP-2 beta): (TS25, RNA in situ) PMID:33460639
- Wnt10a (WNT family member 10A): (TS23, RNA in situ) PMID:38274045

Further genes annotated to more specific terms (14):
Appl2, Crabp2, Ncam1, Pcna, Ppp3ca, Ppp3cb, Ppp3r1, Prnp, Ptch1, Ptch2, Rbp1, Slc26a1, Slc26a2, Zfp354c

Identifier: EMAPA:17944
Parent terms: is a upper jaw tooth mesenchyme; is a molar mesenchyme; part of upper jaw molar
Child terms with annotated genes: upper jaw molar dental papilla (18)
